Factor: CASZ1 (castor zinc finger 1) (part 1 of 3)
Species: Homo sapiens
Database: GTRD 20.06
Method: at least one ChIP-seq meta-cluster of the factor in the promoter, -1000 to +100 bp from the transcription start site

Bound genes (6240):
ZCCHC8, ENSG00000223768, CFAP74, TBC1D9B, DMD, POLDIP3, GUCD1, ICA1, MRPS25, ADNP, USP44, EFCAB5, CLP1, VIRMA, ATAD3A, PIGL, ZNF774, UBE2E1, CLASP1, AL035404.2, RIPOR2, AC080078.1, CYP39A1, ENSG00000176700, LINC01923,
LOC105370024, UBE2N, TMEM255B, DCLRE1B, TP53I11, LACTB, EFCAB11, ZNF892, ISOC1, CRYBG2, LINC01775, BANK1, ARMH3, KNL1, RNU6-89P, ACTR1A, AC017100.1, MRPL42, OXA1L, GMFG, LRRC49, ULK4, JUN, SPHK1, RAB33B,
ATP6V1C2, AL356441.1, SPOCK1, PLCE1, DNAAF3, ADSS2, PKNOX2-DT, BAALC, LOC100420214, AC007527.2, HIGD2A, MBL1P, NEDD4, ACTR1B, CFL1, MIR199A2, AC005740.4, HOXB-AS1, MIR132, RPL29, ENSG00000243766, ZNF544, AC242426.3, GS1-24F4.2, NR4A1,
GTF3C2-AS2, AC008897.3, DNAJC10, ENSG00000230570, AC004233.2, BABAM1, TMEM201, GAPVD1, PSTPIP2, AGK, TSC2, NPTX1, ENSG00000260209, ENSG00000278324, CATSPERZ, TRAF3, ENSG00000261886, ASPH, JUNB, DNAH7, PRM3, GPX8, FLG-AS1, FST, ENSG00000260285,
LAMTOR2, ABCA4, JUND, PIGO-AS1, PAX9, C1orf35, ZNF354A, RRP8, FBLN2, HSD11B1L, IZUMO1, DCAF5, AL391262.1, PLCXD2, DPYSL5, BHLHE41, BLMH, GXYLT1, KCNIP3, MTF2, UGT8, THSD1, CCSER2, NTAN1P3, TP53,
ZNF324, PPIB, ENSG00000226435, NUDT13, ENSG00000251675, KCNA2, ZNF594, KMT2C, AC092590.1, NDUFB10, PSMD2, DNAJB11, LRRC1, PRKAB2, PRKAA2, TEF, MC2R, NSMCE2, FERRY3, GOLGA7B, GCLC, DOLK, JARID2, N4BP2L2, UBAP2,
SLC46A3, LOC105373974, FOXF2, RASA3, GASK1A, TCF7L2, CHST9, AC005540.1, ENSG00000270412, FBXL7, NAE1, ELOC, PTH1R, IL12A, SRRM2, PLRG1, TRADD, ZNF571, ITGB6, NEK4, KCNK2, NDUFA3, MBTPS1, AL354707.1, ZNF449,
SNTG1, CEP152, TRIM44, ENSG00000255663, LINC01089, GRIN2C, PPIE, KANK3, ZNF140, ENSG00000225975, ENSG00000272869, ID2-AS1, FEM1A, ADGRA3, LINC01497, LOC101927708, AL121906.1, AL355581.1, IFNLR1, TMEM64, TRIM36, SNHG17, ASXL1, SMPD3, ENSG00000272888,
GABBR1, VEZT, GFAP, PDE4D, ARSK, MIR4497, ENSG00000258893, MEF2C-AS1, ADGRV1, ROBO1, MAP3K10, CDIP1, ENSG00000233491, TMEM129, SIRT2, AC006238.1, RNY1P1, CHN2, NR1H2, ARHGDIG, ZDHHC23, ARL6, ZNF554, GIPC3, RNF175,
TMEM70, SCAF1, PRRT1B, ENSG00000282501, NPPB, NT5M, ANKDD1A, APP, YBX3, BTRC, RASAL3, MFSD6, AC073283.2, TRPV2, MYORG, SASH1, PODXL, LOC105372558, LYSMD4, SH2D2A, ARHGAP9, NOL3, BCAN-AS2, FGFR1OP2, FRA10AC1,
GSC, TMEM182, THADA, PARP2, RNU6-398P, ADCYAP1R1, PLAU, PSMC2, SAMD4A, COL1A2, SBF2-AS1, SGCG, MARK1, AC243829.1, KCNAB2, PRPF39, KDM5D, RNU6-821P, PMF1-BGLAP, SLC35C1, ACBD5, TINCR, FEZF1-AS1, HOXA10-AS, OTUD7B,
ACTN1, PAN2, VWA3B, PSD2, MMP28, AL080276.2, KLHDC2, CALR3, CCDC90B, GPSM1, PEX26, RAB11FIP2, ENSG00000260430, CCDC6, ZNF875, ENSG00000197536, ZNF24, MED15, TLN1, RGMA, PFKFB2, PDCD6, FLT1, RFX7, KRT7-AS,
ENSG00000228144, ESCO2, SYPL2, AC009487.3, ENSG00000267422, ADORA2A, CNIH3, AC003102.1, ENSG00000235083, ZNF226, CELF2, AC124067.4, PGM2L1, AC023669.1, ENSG00000213449, TCF12, EPHX4, NOP10, ENSG00000226954, RASAL2, TRAPPC4, ARHGEF12, SOX21-AS1, CDC26, BAHCC1,
ZNF566, IRF2BP1, NTAN1, ASB8, AC012313.7, GJA3, RASEF, ITGB7, LDLRAP1, RAB1B, CCNB1, SNORD95, ENSG00000270136, THRAP3, ETV6, GSPT1, RIMS4, NME1, MTMR9, TCAIM, LAMB1, GCOM1, DLGAP3, OSBPL5, RHBG,
SPOPL, ATP11C, XRRA1, ENSG00000277732, AC126773.6, TMEM229A, MYPN, AL161937.1, CARF, ADAMTS9, ENSG00000271707, HOXD10, ENSG00000224334, TRAPPC13, LINC01010, ENSG00000271075, FOXN2, ENSG00000249738, HIRA, MTCO1P58, MIR4520-2, ARSI, LSM8, AC007463.1, ENSG00000259380,
RMI1, ENSG00000277830, NUCB1, IRX4, SHOC2, NFX1, LINC01260, AC138932.5, CHROMR, ENSG00000215154, KLHL2, GIN1, PUS10, LSM5, ENSG00000267737, MFSD11, AC092745.1, USP41P, LHPP, LRRK1, DENND2B, CYGB, ENSG00000115239, ENSG00000248334, PERP,
PRDM1, PCMT1, DGKI, ARSG, KLF2, ENSG00000259370, ENSG00000111850, ELOA3D, FBXO8, FENDRR, GRIK4, PRKCZ, CACNG2, TSR3, THAP9-AS1, SGSM1, MAP4K3-DT, RBPJ, LOC101927608, MRPL58, TOM1L1, ITGA10, TSPAN31, TRMT112, ENSG00000258086,
AC110285.5, APPBP2, NPFFR1, PGAM5, HHIP-AS1, BLCAP, LOC105373223, SHARPIN, ANKRD39, MIDEAS, DDX49, ENSG00000279901, PSMB5, SND1-IT1, SOX8, MYO18A, IPO4, TMEM208, SIAH2, LINC01013, ASAP1, SMAD7, ZNF343, GALE, ENSG00000279908,
MPP7, LYPD5, ZFYVE28, CSE1L, LGR5, AC096577.1, YBEY, KMT2D, MYL6B, WNT11, GJB2, ANK3, AL031432.3, SLCO5A1, ENSG00000258887, ABRAXAS2, ANKH, SH3TC2-DT, ZNF804A, NDRG4, ENSG00000277757, ENSG00000230216, SACS, RABAC1, ABI1,
CACNB3, SUN1, NFAT5, SUCO, MIR6853, SLC27A6, ENSG00000226133, FBXW7, TTLL6, INO80D, YJU2, ENSG00000260991, TMEM169, SYNGR2, SSX2IP, CBLB, ZNF879, ATP2B4, TMCO4, DISP2, LINC00607, ARF4, KCNH6, LOC124904546, RP9P,
SMYD4, RPL24, RPL36A, LOC101929408, AC011374.1, FGF20, IGFLR1, RNU5D-1, MACROH2A2, H3-3B, ADAMTS7P4, MIR100HG, ZMIZ1-AS1, MIR4435-2, RPL23, C14orf119, CPEB2, RTTN, ZEB2-AS1, FOXC2, U2SURP, MUSK, GPC1, AC040914.1, ARK2C,
TBC1D1, ZNF628, TAF10, SLC4A1AP, ZFP28, ENSG00000254842, ENSG00000248227, AL035425.2, MIR210HG, ABTB2, ENSG00000211676, PNKD, CABLES2, MEST, ENSG00000270982, ZNF224, AC068987.2, GOSR2, ZNF697, LINC02240, SMIM20, ADAP2, ZRANB2, ENSG00000253630, BAIAP2,
LRRC51, ITGA1, LMTK1, PSMB7, PLEKHG4, TGILR, MAPT-IT1, ENSG00000246627, GMNN, MLNR, ENSG00000267261, ENSG00000260101, MFSD1, SYNRG, CXCL8, ENSG00000264300, LINC00662, TLL1, DGAT1, RUSF1, GSAP, LINC00941, TEX26-AS2, AL162412.1, ANKK1,
LSM14A, ZSWIM9, ENSG00000251445, ENSG00000204121, SLCO4C1, PDE8A, ABLIM1, ENSG00000276958, INPP1, KLF2P2, CDC25B, PRIM2, AZI2, MED12, AL136301.1, TRAJ7, TTC22, PROM1, ENSG00000259522, IGSF10, PODXL2, REV1, FNDC4, TMEM74, TASP1,
WDFY1, HNRNPK, IQCB1, MRPS23, TSPAN11, BARHL1, GPR156, PWWP2A, NPY1R, RNA5SP94, NAV3, NKILA, MEN1, ENSG00000254973, ENSG00000260778, PET100, UBLCP1, SALL2, ENSG00000280916, U2AF1L4, AC007656.2, TRBV11-2, BRAF, MICOS10, ENSG00000259354,
CERT1, GFM1, CLSTN3, ERICH1, ILK, Z93241.1, DPY30, AC103740.2, SLC30A2, PLEKHM3, PSMF1, LRMDA, LRAT, C18orf54, C12orf43, GCLM, RPS27L, IRF2, AL049874.3, AL512625.2, UCP1, PARP10, UBL3, HAUS6, NUP93,
ECE2, ANKRD23, ADAM22, ZNF568, ENSG00000261220, TACR1, ENSG00000262304, ENSG00000279865, DNAJC16, ULBP2, RPS5P5, HCG20, MLF2, LOC101927557, ENSG00000256837, ACADVL, STAP2, ARFRP1, RPPH1, WDR46, TMEM109, KCTD21, FMNL1, NTNG1, RAPGEF4,
ENY2, TYW1, TMEM230, CRTC2, ERP44, RND2, OTUD7A, ENSG00000213594, ST6GALNAC6, EEF1A1P45, SVOP, ZBTB45, EFNA1, ENSG00000276141, PRRT2, ENSG00000271888, SNTB1, MOXD1, KCNH2, ENSG00000225422, TMED2, MIR4435-2HG, RNU5F-4P, LINC03002, ODR4,
GGTA1, PLEKHH1, CSNK2A2, AF001548.1, LINS1, AP3B2, WHRN, TBR1, UBE2L6, ILF2, MAK, ENSG00000239881, SMG1P1, RPL34-DT, DOK6, CAPN1-AS1, ACOT11, YKT6, PIWIL4-AS1, PRDM15, MTRF1, NFXL1, NR2F2-AS1, HTR5A, EML6,
LYPLAL1-DT, ENSG00000270575, PGM5, RRP7BP, NAV1, TRAF2, TMED9, SLC27A2, RNU6-1314P, GAREM1, C9, ATP8B4, YDJC, NDRG2, CIMIP1, HCFC1R1, TEX22, BMPER, SNORA16A, NSFL1C, LAMB3, MRPL13, KDM3A, FAM185A, FRMPD1,
FER1L4, MYOG, SEMA5B, AC139530.1, ENSG00000197943, SH3KBP1, GALM, AL137071.1, GALNT12, NKIRAS1, RN7SKP218, MIR3199-2, PKD2, PTPRZ1, RBPMS-AS1, LOC101926907, AL023806.2, ENSG00000278382, PIH1D1, SACM1L, CYS1, INPP5K, SLC9A7P1, COL19A1, FBXO5,
AL663074.1, ADAM23, DNAJC18, SACK1G, PTCD1, NEMP1, MANEAL, LMO7, LNCATV, MRPS31, LRRC27, CRAMP1, AC023034.2, CHRD, LLPH, BOC, AL136298.1, AC009093.2, PKN1, FASTKD1, MCC, SEPTIN7P1, ARHGEF1, CYP51A1-AS1, RPS10-NUDT3,
MGAT4B, N4BP3, ERLIN1, NBR2, EGFLAM, ALKBH4, RPL23A, POP7, XAB2, GTF3C2, AC026770.1, CFAP92, NUMA1, XNDC1N, GUSBP5, AC128687.2, ACSL3, IL20RA, LMAN1, AC114316.1, PEX13, ARAP1, TAX1BP1, DUSP8, ENSG00000267121,
NFATC2, WDR70, ZNF232-AS1, CYBRD1, SYP, MUTYH, SMAD9, COX10-DT, OIP5-AS1, C17orf58, GPRC5D-AS1, AC002470.1, CTSB, NCAN, ENSG00000239332, GMNC, FAM181B, LINC02932, ENSG00000279992, CBX7, GIMAP6, ENSG00000187952, POLRMT, RNU6-9, TMEM123,
CABP7, MED11, PSENEN, AC026691.1, TSACC, NME1-NME2, FAM204A, ENSG00000279425, CEROX1, DDX10, DUSP6, SLC1A2, OPN3, PTGER3, AL050327.1, DHX30, ZNF763, EIF1B, SDC1, HIKESHI, STX17, SART1, LMAN2L, SCHIP1, ENSG00000255513,
NUDCD1, SEC14L4, AC104389.5, UQCR10, AIFM1, FYN, E2F6, ABTB1, RNFT2, PEX10, PHOSPHO1, MIR6508, FOXN4, ENSG00000280155, LINC02352, PAPLN, EMSY-DT, ZNF32, BEND6, KL, APBB2, DLGAP1-AS6, DMAC2L, OR7A5, CTDP1,
AC022182.1, ENSG00000253225, OXA1L-DT, ABTB3, MTIF2, RPL36, TRAK2, RNF19A, PEX14, SIL1, UBE2Q1, TMEM167A, CYP26B1, CHST8, SESN2, EGR3, SEMA5A, MRPL19, CRLF3, ENSG00000255147, ENSG00000255073, SCN8A, LRRC37A11P, ZNF383, RNASE4,
TNFRSF18, TMEM131L, ELF2, INTS4P1, CANX, ACOT7, SYMPK, MRPL17, TSLIG2, BLZF1, NPL, ZNF782, PPP6C, ENSG00000260170, ATG4C, CCDC126, MON1A, WDR6, DDR2, C14orf93, ENSG00000223745, FGD6, XTBD1, OXGR1, POMC,
SNX31, ZNF225, LOC100130121, LRRC58, BICD2, AC008676.1, MIR203A, PRTG, POLE3, CADM1, KANK4, ZBTB4, SEC11C, ARID4A, SCGN, RNF10, FOXD3, SLC25A15, TRAPPC3, SATB1, LRRC75A, DENND5B-AS1, ENSG00000259349, NUP153, UTP11,
AC025437.4, ENSG00000260282, DFFA, FAM20C, RPS6, FOXQ1, EIF2D, GSTZ1, ENOPH1, ENSG00000230910, WNT10B, HPCAL4, PPP2R2A, CDC42SE1, DLX4, SPTB, MIR153-1, ENSG00000256128, ZNF302, GGNBP2, ENSG00000259686, CARD10, NRG2, AL353801.3, UBE3B,
SNX19, SLC16A6, DYNC1H1, WNT1, FCSK, CCDC38, MYO1A, PRECSIT, IL1R1, INTS13, PTBP3, GPR160, MT3, RPRD1B, AMN1-AS1, FBN3, AC127002.2, ZNF56P, DCLK3, CNOT2, PLAC9, KDM3B, RSRP1, NR2F1, SEL1L,
KCNN1, THYN1, AC090791.1, PAQR5-DT, ELL2, ENSG00000256633, AC010319.3, ZNF621, PGCKA1, ZFAND4, SH2D6, COL1A1, CCDC198, KCNK5, RAMP2, AMBRA1, NECAB1, GLO1, HEMK2, DOCK4, FRMD4B, RIIAD1, GRK6, DNAH2, ENSG00000229204,
NTN1, LOC124905119, MAD2L2, MESD, CFAP206, TACC1, ENSG00000239445, TTLL9, EGF, RHOBTB2, WIPF3, AL109976.1, PNISR, ATP2C2, TK2, HSPB6, RPL6, NDUFA2, IGHMBP2, EPHB4, TCEA2, ATXN2L, TMEM79, SIRT6, CALCR,
POU2F3, FBXO25, PRRT4, M6PR, FAM81A, SEMA6D, TRBV12-2, KIAA0586, FOXJ3, ENSG00000283411, ENSG00000255198, ABCC3, MYOCD, SPATS2L, SMAP2, TOP3A, MINCR, PXYLP1, SLC24A4, AXIN1, TSPAN9, LINC01285, MED16, ATP5F1D, ATP6V0CP3,
DPYSL3, RBBP5, USP7, SF3B1, CPEB1-AS1, ADAT1, EXOC3L1, SLC60A1, SKAP2, SLC26A5, MYOF, RASSF4, USP48, GAU1, ZNF473, DHH-AS1, CMTM6, NCOA7, AGK-DT, SLC35B4, LOC124900246, HAGHL, SNORD25, AC025437.3, MYH8,
ZNF280D, ENSG00000259363, PHLPP1, WBP2, RPL11, LOC124900237, LINC01625, AC092117.1, MALT1, COPS6, FXN, LINC01091, ETNK1, TXLNG, SPECC1, FNDC1, KLRD1, AC114803.1, COL7A1, CFDP1, RPL37, AFG2B, NIPSNAP2, POLR3D, LRRC52-AS1,
NT5DC3, SPATA20, CFAP46, SERINC4, ENSG00000244239, SNHG12, CCDC39-AS1, DACT3, SGK1, SMAD3-AS1, PRKCI, ZBTB7A, SEPTIN8, MRPL21, HHAT, LMTK3, MITF, FOXP2, ATXN2-AS, DAGLB, NCOR1, EEF2K, NDUFB4, YIPF5, RASIP1,
ZNF181, ZNF232, MIAT, ENSG00000279939, RGS17, ZBTB6, AL122125.1, GPT2, IL12RB2, ENSG00000244619, TXNRD1, ZBTB7C, HOOK2, ENSG00000249514, KHDRBS3, BMAL1, FAM193A, AC134772.1, ZDHHC5, TMEM145, CRYM, ENSG00000251279, FN1, LOC105369147, ALDH1A2,
CNIH4, PVT1, SLC13A3, LLPH-DT, GLIS3, TTC14-DT, SLC7A10, TBX6, VTRNA1-2, USP6NL-AS1, HMGXB3, DNMBP, ENSG00000114374, KCNK4-CATSPERZ, AC005746.2, PRDM12, ZNF180, FRG1-DT, PRPF18, BEND4, MIEN1, PPARGC1A, AJ003147.2, ZNF37A, HMX3,
ENSG00000229106, MCOLN2, LHX2, PPP1R12C, YTHDF2, ZNF829, ENSG00000259953, GID4, RPS3AP25, CHCHD3, PSMD7-DT, ZNF25-DT, ELK4, TCF4, Metazoa_SRP, CACNA1A, CTNND2, SLC33A2, RIDA, POLR3G, AQP4, THAP10, CALD1, CPNE7, DRC7,
BCL9, ENSG00000260908, LCMT2, ECE1, PUM3, HPS5, ENSG00000223612, SORBS2, GALNT9, MAL2, NPTXR, ZSCAN20, BRINP2, TSPAN18, MBNL1, ATPAF2, ARIH2OS, RNF220, GRN, ENSG00000229858, USF3, ZSCAN31, SNORD104, VSNL1, ENSG00000280426,
MPP3, RNU5B-1, CXCR4, DNAJA4, IFT70B, CHAC2, ENSG00000200312, RSPO3, JAZF1, ENSG00000273154, AL031668.1, IFT20, ENSG00000278922, CHCHD6, MAPK6, AC254633.1, AC021491.1, CCN2, TBC1D5, ZNF451, HMGB1, SNPH, HINT3, RNVU1-21, RNU5E-4P,
QKI, TSNAX-DT, TMEM150A, PRR16, AL137856.1, PRIM1, ARID5B, ATP1B2, BCAS2, DAZAP1, ACSS2, FUZ, LIFR-AS1, KCTD9, TM7SF3, VCPIP1, SRPRB, SLC39A14, PPP6R1, TMEM115, STAM, AC131254.2, PNPLA6, AL138899.1, SLX9,
CHST13, MT1X, LINC02739, FAM240B, NUDCD2, INTS7, RBMS2, TTC14, TMEM45B, RNU6-92P, MARCHF5, NXF1, FILIP1, CDK2AP1, DNAI3, ENSG00000223458, ZDHHC16, CFAP58-DT, CBLL1, WNT9A, AC009720.1, DOP1A, ENSG00000279063, ZNF791, RECK,
LZTR1, C1orf53, ZNF26, ENSG00000259675, MACIR, MIR3131, LINC02889, APP-DT, TP53I3, UGGT1, CMTM8, EIF5B, ZNF354B, GHET1, LIN37, POLR1B, SMG7, LINC02817, ETV4, GPD1L, RFFL, CENPX, TMEM272, MCF2, ZSCAN16-AS1,
SLC52A3, MEIS2, TMBIM4, ADGRB3, AREL1, METTL26, AC123595.2, XDH, SEM1, LOC729732, COPS4, MXI1, TNFRSF10D, TSNAX-DISC1, SERPINB9, MIR4681, FRK, RPS27, NEK1, STX1B, TFEC, LINC01779, SIRAL1, AC069079.1, NATD1,
ABCB9, RN7SKP114, XPC, ZNF684, CHMP4B, VIRMA-DT, LINC00640, LOC124901405, DMTF1, CTU1, LINC02391, KCNK6, EFHC1, POC1A, VDAC3, LINC02987, USPL1, SEPSECS, TSEN15, DLG4, SLC37A2, ENSG00000229473, LPP, CNOT1, CRBN,
ENO1, RAB3IL1, AC027804.1, AC027449.1, RPS13, DLST, MIR5087, ENSG00000228814, FAR2P2, TMEM147-AS1, FOXA3, ENSG00000266120, ENSG00000269307, LINC02724, ENSG00000266933, SLC27A4, C2orf92, RALA, MNX1, APBB1, ENSG00000251161, PLA2G6, PBXIP1, CPSF3, LINC01201,
PHYH, VAPA, BCKDHB, KCTD6, AP000282.1, ENSG00000266441, SOX6, ZNF862, ENSG00000265888, PDE1B, ZNF84-DT, DUSP5, ENSG00000255136, RBM7, STMND1, WT1-AS, LEMD2, ANP32E, RBP7, MTUS1, PPIP5K2, CAMK2G, JTB-DT, SEPTIN4, FAM99B,
CCDC159, SNORD13, SCAMP4, KCTD12, COA1, LINC01234, PTDSS2, CREBL2, ZNF776, ENSG00000231170, AFG1L, ARHGAP11A, RGR, C1orf105, GCFC2, ENTPD3, MAX, AC019254.2, CCDC63, LINC02872, ENSG00000267144, PNPLA8, GGH, RPL18A, ENSG00000205822,
PROX1, ENSG00000281311, ENSG00000228791, ZNF112, KCNQ1DN, CYB5D1, HPS1, DESI2, RPL21, SNORD27, NAT1, SNX3, MGC16275, SLC6A6, MRPS24, EEIG2, ENSG00000270299, CITED2, GAS2, MPLKIP, HOXA7, VPS35L, YARS2, ENSG00000278013, ENSG00000262587,
TMEM98, CYP2U1, TGFBI, TRIM15, LINC00237, ENSG00000254762, ATXN7L1, PCDHB14, TRIM2, CDH20, CP, TAF11, FOXI3, MYH11, TLX1, AHSA1, HSPH1, ENSG00000239569, OVOS2P, ENSG00000233396, RNU1-2, C19orf73, ENSG00000279576, PELO, BICDL1,
ENSG00000268107, ECPAS, JPT1, ELFN1-AS1, ZNF521, NES, VANGL2, LOC124906195, SYTL2, CC2D2B, COL4A5, LSM10, PPP3CA, MYO5B, RALGAPA2, AD000671.3, SHISA3, LINC00652, ENSG00000233275, TMEM127, PCM1, NCEH1, SMPD4, AC010280.1, CHMP7,
BORCS7, AHCY, ZNF148, SCAMP1-AS1, NOL9, METTL2A, SFTPC, AL161772.1, S1PR5, CAPN10, ZFP90, ENSG00000251516, STAU1, ARL14EP, MTERF1, SCGB3A1, ARB2A, KCNN2, CDC25A, FBXL2, ACADL, RBMS3-AS3, RPS4X, SLC26A4, FAM234B,
ATF7IP, MEIS1, HMSD, DCHS1, CHEK2, GTF2H4, ULBP1, SLC22A31, ENSG00000283233, ENSG00000257155, RPL17-C18orf32, MAP7-AS1, ENSG00000253660, NIM1K, BBS9, HCG15, TPD52, GET4, STUM, CCDC30, CIMIP5, AL355482.1, MARK4, DUSP4, TMEM102,
GPN1, SNHG28, TNPO1, TFPI, TMOD3, RTEL1-TNFRSF6B, GPR176-DT, KAT6A, IL1RAP, COX7A2, CCT4, MDH1, BAZ1A, MDM2, HTRA2, ENSG00000272710, SULF2, DPF3, FBXO32, C22orf31, PDCD10, TLE4, ZAR1L, SSBP1, HIF1AN,
GRHL1, MTCL1, IFI16, ZNF263, RETREG1, CCND2, LOC107984643, PLPP3, AC120024.1, LINC01581, NCOR2, BRD3, PANK3, SMUG1, AC004069.1, KCNK4, MAEL, MIR34B, UBE2F-SCLY, MTSS1, PTH2R, RBBP9, MIR206, NME7, LRRC2,
NRDC, SMARCC2, ZNF419, UCK1, NUTF2, ZNF142, GSTP1, DIS3L2, GALNT18, WDR74, PRUNE2, GANC, SDCCAG8, TTC23, SIRT3, KCNN3, SPECC1-DT, GOSR1, GTF2I, CLASP2, CYP27B1, SURF6, LHX4, CSRNP2, RCAN2-DT,
ZNF444, MAP3K13, GFM2, PLD5, KIF17, SNW1, DCTN2, PTPRE, LINC00486, TRMT1L, ENSG00000271099, BRD8, ZNF573, FAM168A, ZNF417, SNAPIN, IL17RD, AL009181.1, ZNF561, AC073314.1, DCAKD, CFAP77, NFKBIE, RXYLT1, RPL34,
TRAJ5, AC022367.1, SNAP23, CNTN5, ZNF589, PMF1, ENTPD3-AS1, EDARADD, H4C16, RHOD, COMMD9, EFCAB14, JMJD8, B4GALNT3, CDC14B, ATP5PB, PELI1, MRPS26, TMEM68, HOXD3, CHD9, KRABD2, ABHD3, MICOS10-DT, SNORD24,
PITPNB, GAD1, LOC124901122, ENSG00000259320, LINC00327, RPS3P1, SLC4A10, RNF157, C1GALT1, OXCT1, RPL27A, OSBPL10, ZNF106, LINC01121, NCOA3, NUTM1, VPS52, IQGAP2, CD70, MEPCE, BMAL2, COPB1, KCNB2, MCCC2, CRACDL,
NECAB3, CCT7, SERPINE2, BCKDK, AP001107.3, AC068473.5, STIM1, CCNB2, EPB41L2, VAV3, LMNB2, UCKL1, ENSG00000245552, RDH10, AC009487.1, LINC01950, ENKD1, MCTP1, HPS6, DIMT1, AL138686.1, LOC124900516, GEMIN2, INSR, PTOV1,
RETSAT, MIR5588, ERBIN, LARS1, GMDS-DT, AHCYL2, ZBTB39, UBE2D2, INSYN1, FAAH, H3C11, LAYN, MRPL27, TIAF1, MRPL11, SYNPO, RNU6-263P, LINC01393, IKZF1, NFE2L3, ENSG00000233665, ZNF746, FBXO15, TDRD10, RNU2-17P,
ENSG00000275630, SEMA7A, OPRK1, FOXO4, ENSG00000249085, NSA2, KBTBD7, ICE1, LRRIQ1, AC090527.3, MEF2A, BAP1, ING3, TBC1D4, TERF2, C10orf90, RPS3, LINC01229, ZNF606, UNK, PHACTR4, VAT1, SEC24D, NIBAN3, AAMP,
NTRK3, BTG4, TRIM54, ENSG00000004866, SHOC1, LINC02056, PTGER2, CAPN14, B3GALNT2, ADRA1A, FBXW11, AC008403.3, NUAK1, TPR, C17orf67, IGFBP6, ENSG00000213204, STARD7, PHTF2, ITGB3BP, KCNQ1, WHSC1L2P, SMIM30, FADS6, ENSG00000247317,
MIR4733, RPS18, ARID5A, ABCA15P, RBP4, STEAP1, OAS1, RPL26, ENSG00000280304, RTN4, ANKMY2, AC015722.1, ENSG00000255968, FGF13, ZSCAN16, SVIL, LGI4, DHRS4L2, SSR4P1, AC104777.1, RNF145, MICOS13, SOD1, LTA4H, AC084018.1,
LRRC37A3, MAP4, MYCL-AS1, ZNF33A, NDE1, RPS6KB2, ZNF639, CDH26, PSMD13, GTPBP2, ENSG00000259372, IL6R, MYO1B, STPG4, PSD3-AS1, RPS24, AGL, MARCHF10, CELF5, PPP1CC, GPR37, POPDC3, ZRANB2-DT, MIR638, PPP4R3B-DT,
MACF1, AXL, TRIM26, UBQLN1, ASAP2, CD6, LRRC9, THBS4, SMC6, LRRC28, ENSG00000269961, LOC107986822, RASGRF1, ENSG00000233937, GALNT10, ANKS3, MSS51, PARVA, CPLX2, HACD2, ENSG00000281010, CDK5R2, E2F3, SRPK3, ADGRL2,
DUSP3, NOX4, AC113194.1, ADAM33, LMX1B, ELOVL2-AS1, PLEKHO1, GRPEL2, ZNF546, BBIP1, GACAT2, MRPL48, LARGE2, HMGN4, TMEM44, ARHGAP5, SIX1, F2RL2, NOP16, PALB2, ACSM3, TNS1, ENSG00000227438, SEMA6A, DENND6B,
NPHS1, MLKL, PDS5A, DRC4, PLEKHA1, FYCO1, IGF1R, H6PD, SLC30A4, PGM5P2, GMFB, RARS1, AC120498.9, PRMT6, NXPH1, SLC22A15, PTCH1, SNORD46, SLC9A7, CENPL, MTA2, JPH4, AC016831.1, FTSJ1, PANK4,
MTUS1-DT, RRS1-DT, LRP12, ENSG00000270419, BCAS3, BNC2, SCN1B, PSME2P3, AP3S1, ENSG00000275294, AMDHD1, HOXB8, TRIP10, ENSG00000275372, AC034102.3, KDM2A, ENSG00000229068, GFI1B, SHISA4, MRPS18B, KRTAP2-4, ALG10, ZKSCAN5, ZNF71, CCP110,
PSEN2, CYP27A1, CFAP61, MAF1, ITGA7, ENSG00000264345, ZNF475, TMEM212, ZCWPW2, BMI1, ITPR1-DT, HOTAIR, NTRK1, RIPOR3-AS1, TNRC18, AMPD3, PHF23, HEY2, NR2E1, MBNL1-AS1, SHISAL2B, ELOVL7, GIT1, ZRANB3, WIZ,
LINC01630, PFDN6, TIGAR, CNTD1, IGLV7-46, NPAS3, CCND2-AS1, ABCG1, EEF2, CKS1B, XXYLT1, PCSK4, ZNF391, FOXD3-AS1, C2orf68, AC009118.2, RBM28, SUGT1P1, ACTG1P25, GSE1, THBS4-AS1, BX284668.6, ENSG00000271443, ITFG2-AS1, ENSG00000260549,
ERO1B, LGI2, CCDC117, PPP1R3C, LINC02366, ENSG00000260249, AC103952.1, AC021549.1, ZNF503-AS1, SH3GL1, TRMT10B, ENSG00000278050, SETD6, AC097532.2, ZNF227, ENSG00000205534, SHC1, COPS3, C2CD3, ENSG00000275406, NBN, PKDCC, SHPRH, ANKRD27, DHRS13
